# Inh L5-6 PVALB GAPDHP60, allen brain

Organism: Homo sapiens
Source: Human Reference Atlas ASCT+B tables
Organ: allen brain
References: Bakken, Trygve E et al. 2021. “Comparative Cellular Analysis of Motor Cortex in Human, Marmoset and Mouse.” Nature 598 (7879): 111–19. https://doi.org/10.1038/s41586-021-03465-8.; https://doi.org/10.1038/s41586-021-03465-8

Gene markers (3):
- MYBPC1 (myosin binding protein C1)
- SEMA3C (semaphorin 3C)
- GPC5 (glypican 5)

Located in: Primary motor cortex
